# PMC8044947 F1

Organism: Homo sapiens
Source: Enrichr library PFOCR Pathways 2023
Set type: genes read from a pathway figure of a published paper
Resource: https://pfocr.wikipathways.org/

Genes (9):
B2M, IL4R, JAK2, MAP3K14, PTPN1, REL, RELB, SOCS1, STAT6

Study: PMC8044947
